Gene set: PMC6797170 F4
Species: Homo sapiens
Database: Enrichr library PFOCR Pathways 2023
Study: PMC6797170
Set type: genes read from a pathway figure of a published paper
Resource: https://pfocr.wikipathways.org/

Genes (13):
FRK, FGA, CFB, FGR, AGT, LBP, MAK, APC, TTR, POR, CP, FGG, HRG
